Organism: Homo sapiens
Source: Harmonizome dataset GO Molecular Function Annotations 2025
Set type: molecular function
Association: gene-molecular function associations from curated gene annotations
Measurement: association by literature curation

Genes (380):
OR10G6, OR7D2, OR10K1, OR1A2, OR2J3, OR1C1, OR9I1, OR8B12, OR10A3, OR13J1, OR51E2, OR2W1, OR8B3, OR2G6, OR2T8, OR2M4, OR52A1, OR6C1, OR2B3, OR8I2, OR12D3, OR4P4, OR2V2, OR6B3, OR13G1,
OR10J1, OR6J1, OR2T12, OR51T1, OR5W2, OR4D11, OR14I1, OR4D1, OR6N1, OR2T33, OR6S1, OR51L1, OR2M5, OR6F1, OR6C76, OR5B17, OR4C5, OR4N4C, OR5K2, OR4C15, OR10S1, OR13C3, OR51I1, OR5C1, OR2B6,
OR3A2, OR4F6, OR5B12, OR14J1, OR9Q1, OR4M1, OR6C3, OR10A7, OR51C1, OR10G4, OR52N5, OR2Z1, OR5AS1, OR6K3, OR4C12, OR4K13, LOC112268384, OR6M1, OR5H14, OR13D1, OR1N2, OR10J5, OR2T27, OR4C16, OR14K1,
OR1L1, OR10A5, OR8D4, OR4D2, OR5P2, OR5L1, OR51G1, OR51M1, OR5AU1, OR10H5, OR5BS1, OR52K1, OR2M7, OR2AG1, OR8B8, OR1Q1, OR51D1, OR4N5, OR10A6, OR2T7, OR4X2, OR10H1, OR7E24, OR5AR1, OR5D3,
OR4C6, OR14A16, OR4M2B, OR9G4, OR2AP1, OR52E6, OR52K2, OR1N1, OR51E1, OR51F1, OR2D3, OR4N4, OR10V1, OR4A15, OR1M1, OR5A2, OR4D6, OR10A4, OR2L8, OR2A42, OR52E2, OR2M2, OR2J2, OR56A5, OR10AC1,
OR13C8, OR51S1, OR3A3, OR2G3, OR2B11, OR6C2, OR6X1, OR4X1, OR6C4, OR8S1, OR7G2, OR4K17, OR4K15, OR51V1, OR10G9, OR10D3, OR51Q1, OR1J4, OR5B21, OR6T1, OR5D14, OR2A25, OR10T2, OR2A5, OR2AG2,
OR2V1, OR10AD1, OR2M3, OR52W1, OR56A1, OR2C3, OR56A4, OR10W1, OR4C13, OR5T3, OR1R1, OR5K3, OR5M8, OR1L8, OR6C75, OR5K1, OR6V1, OR1J2, OR2T2, OR13C2, OR13H1, OR4B1, OR3A1, OR5B3, OR6P1,
OR4K14, OR1S1, OR2W3, OR4K2, OR51I2, OR2T10, OR51B5, OR2T1, OR52I1, OR5H1, OR13C9, OR51A4, OR5K4, OR52R1, OR2L3, OR2L2, OR4S1, OR5D18, OR7A5, OR2B2, OR2A4, OR4K1, OR8D1, OR10H4, OR2AT4,
OR2T6, OR11L1, OR2J1, OR10G2, OR2T11, OR13C4, OR2A1, OR12D1, OR8D2, OR7A10, OR52E5, OR5H15, OR5H2, OR8G5, OR10C1, OR14L1, OR5M1, OR52H1, OR2A14, OR4L1, OR6A2, OR10R2, OR10G3, OR1E2, OR56B1,
OR1L6, OR52D1, OR9K2, OR5AN1, OR5V1, OR52E8, OR6B1, OR1E1, OR6B2, OR7C1, OR2C1, OR7D4, OR10AG1, OR4F15, OR6C74, OR51B4, OR2L5, OR4C3, OR2T4, OR4C46, OR56B4, OR52N4, OR12D2, OR2T5, OR2F1,
OR10H2, OR5B2, OR2F2, OR5M10, OR7G3, OR52L1, OR52N1, OR51F2, OR8H1, OR10A2, OR10G8, OR2A2, OR14C36, OR56B2, OR2AJ1, OR2S2, OR52P1, OR10J4, OR4E2, OR8H2, OR4N2, OR1A1, OR56A3, OR13A1, OR1J1,
OR2A7, OR10P1, OR2K2, OR5J2, OR5M9, OR5M3, OR1B1, OR4A16, OR52B6, OR4K5, GPR148, OR4C11, OR4C45, OR51A7, OR6C70, OR6K6, OR52B4, OR52I2, OR5AC2, OR4D5, OR8H3, OR2Y1, OR2AK2, OR10K2, OR2T35,
OR51B2, OR4F17, OR6Y1, OR4E1, OR4F21, OR52A5, OR1D2, OR1G1, OR8G1, OR2G2, OR1L4, OR8B2, OR2H2, OR2B8, OR2D2, OR2T34, OR5H6, OR5I1, OR7G1, OR5T2, OR4A47, OR2AE1, OR8B4, OR10Z1, OR5F1,
OR5L2, OR52M1, OR1K1, OR6Q1, OR14A2, OR4Q2, OR1D5, OR1I1, OR1F1, OR7A17, OR5P3, OR5D16, LOC124905359, OR5AK2, OR5D13, OR52J3, OR10H3, OR2H1, OR2A12, OR4D9, OR6K2, OR6N2, OR5T1, OR4D10, OR4S2,
OR52N2, OR4Q3, OR10G7, OR6C65, OR8G3, OR4K3, OR52E4, OR5A1, OR8A1, OR13C5, OR6C68, OR51A2, OR51B6, OR52B2, OR2T3, OR2L13, OR4F16, OR1D4, OR9Q2, OR1L3, OR1S2, OR13F1, OR4A5, OR52E1, OR6C6,
OR10Q1, OR5AP2, OR2I1, OR7C2, OR51G2

Gene list: olfactory receptor activity
Combining with an odorant and transmitting the signal from one side of the membrane to the other to initiate a change in cell activity in response to detection of smell. (Gene Ontology, GO_0004984)
Link: http://amigo.geneontology.org/amigo/term/GO:0004984
